# CP66-MEL

Organism: Homo sapiens
Source: Harmonizome dataset COSMIC Cell Line Gene CNV Profiles
Set type: cell line
Association: gene-cell line associations by copy number variation of gene across cell lines
Measurement: copy number variation by microarray

High copy number (160):
MTVR2, MIR3614, RNF126P1, COIL, C17orf67, DGKE, AKAP1, TRIM25, SCPEP1, MSI2, MRPS23, NOG, SLC39A11, MIR4524A, CUEDC1, RPTOR, STRADA, MIR4524B, SOX9, LIMD2, LOC729683, ABCA6, MAP3K3, MIR301A, YPEL2,
ICAM2, SMG8, KCNH6, GH1, SNORD104, ABCA10, ABCA5, FTSJ3, MIR3064, SCN4A, MIR4736, CD79B, TEX2, CCDC47, ABCA9, TCAM1P, PRR11, SRSF1, MAP2K6, CA10, VEZF1, PSMC5, CSH2, SMARCD2, MILR1,
DDX42, POLG2, ACE, DCAF7, DYNLL2, MIR5047, MIR4729, KPNA2, CSHL1, TACO1, MIR454, GDPD1, CEP95, MIR4315-1, SUPT4H1, AMZ2P1, MIR142, MPO, C17orf58, PITPNC1, PECAM1, PSMD12, MTMR4, SEPTIN4, PTRH2,
DHX40, SKA2, OR4D2, MSX2P1, NOL11, ABCA8, GNA13, SNORA38B, OR4D1, APOH, LPO, DDX5, BPTF, TSPOAP1, EPX, MKS1, HELZ, KCNJ2-AS1, ARHGAP27P1, MIR21, TRIM37, PLEKHM1P1, SMURF2, CLTC, TUBD1,
MIR634, RGS9, PRKCA, CYB561, KCNJ16, KIF2B, TSPOAP1-AS1, TEX14, KCNJ2, PPM1E, METTL2A, MRC2, TBC1D3P2, EFCAB3, RNFT1, LOC653653, LINC02089, RPS6KB1, RAD51C, CEP112, TLK2, CA4, MIR4737, TBC1D3P1-DHX40P1, HEATR6,
MARCHF10, INTS2, TBX4, TANC2, MED13, NACA2, TBX2, LINC02875, PPM1D, BRIP1, CHCT1, APPBP2, USP32, BCAS3, LINC00511, LINC00673, PRKAR1A, MIR635, GH2, LINC00674, WIPI1, LOC440461, ERN1, CSH1, SLC16A6,
ARSG, FAM20A, AMZ2, LRRC37A3, RNF43, HSF5, VMP1, AXIN2, MIR548W, SCARNA20

Low copy number (7):
- RHD (Rh blood group D antigen)
- CDK11A (cyclin dependent kinase 11A)
- CDK11B (cyclin dependent kinase 11B)
- SLC35E2A (solute carrier family 35 member E2A (pseudogene))
- MMP23A (matrix metallopeptidase 23A (pseudogene))
- CFHR3 (complement factor H related 3)
- CFHR1 (complement factor H related 1)
